# bronchiolitis

Organism: Homo sapiens
Source: Rat Genome Database disease ontology annotations
Evidence codes: IAGP association of genotype and phenotype; IDA direct assay; IEP expression pattern; ISO sequence orthology

A lung disease that is an inflammation of the bronchioles, the smallest air passages of the lungs. It is caused by viruses and bacteria. The disease has symptom cough, has symptom wheezing, has symptom shortness of breath, has symptom fever, has symptom nasal flaring in infants and has symptom bluish skin due to lack of oxygen.

Genes annotated directly (13):
- CRP (C-reactive protein): severity, IEP PMID:21284715
- CDHR3 (cadherin related family member 3): IAGP PMID:39299705
- CD40 (CD40 molecule): IEP PMID:19470255
- MUC5B (mucin 5B, oligomeric mucus/gel-forming): IAGP PMID:15709052
- CYSLTR1 (cysteinyl leukotriene receptor 1): ISO PMID:16337014
- IL2RG (interleukin 2 receptor subunit gamma): IAGP from ClinVar PMID:10794431
- IL1B (interleukin 1 beta): IEP PMID:8608647
- IL17A (interleukin 17A): susceptibility, IAGP PMID:20437253
- ADRB2 (adrenoceptor beta 2): IDA PMID:17687719
- IL1RN (interleukin 1 receptor antagonist): IEP PMID:8608647
- CD86 (CD86 molecule): ISO PMID:20046053
- UGP2 (UDP-glucose pyrophosphorylase 2): IAGP from ClinVar PMID:25741868
- CCL11 (C-C motif chemokine ligand 11): IEP PMID:17297249 | severity, ISO PMID:15681407

Further genes annotated to more specific terms (74):
- IL6 (interleukin 6)
- NOS3 (nitric oxide synthase 3)
- NOS2 (nitric oxide synthase 2)
- KLRK1 (killer cell lectin like receptor K1)
- CAT (catalase)
- IL13 (interleukin 13)
- STAT5A (signal transducer and activator of transcription 5A)
- MUCL3 (mucin like 3)
- PTGDR2 (prostaglandin D2 receptor 2)
- ACE (angiotensin I converting enzyme)
- IFNL1 (interferon lambda 1)
- ADORA2A (adenosine A2a receptor)
- CSF2 (colony stimulating factor 2)
- CD14 (CD14 molecule)
- C3 (complement C3)
- CCL17 (C-C motif chemokine ligand 17)
- TAP2 (transporter 2, ATP binding cassette subfamily B member)
- CX3CR1 (C-X3-C motif chemokine receptor 1)
- NOD2 (nucleotide binding oligomerization domain containing 2)
- BCL2 (BCL2 apoptosis regulator)
- JAK3 (Janus kinase 3)
- SCGB1A1 (secretoglobin family 1A member 1)
- TNFRSF1B (TNF receptor superfamily member 1B)
- ORMDL3 (ORMDL sphingolipid biosynthesis regulator 3)
- CCL22 (C-C motif chemokine ligand 22)
- FOXP3 (forkhead box P3)
- PDCD1 (programmed cell death 1)
- IL9 (interleukin 9)
- TNFRSF10A (TNF receptor superfamily member 10a)
- IL13RA2 (interleukin 13 receptor subunit alpha 2)
- GC (GC vitamin D binding protein)
- MUC5AC (mucin 5AC, oligomeric mucus/gel-forming)
- SFTPD (surfactant protein D)
- FLT3 (fms related receptor tyrosine kinase 3)
- PTGER2 (prostaglandin E receptor 2)
- IL33R (interleukin 33 receptor)
- MPO (myeloperoxidase)
- IL4 (interleukin 4)
- IFNG (interferon gamma)
- CASP1 (caspase 1)
- IL4R (interleukin 4 receptor)
- IL33 (interleukin 33)
- CXCL10 (C-X-C motif chemokine ligand 10)
- CCL7 (C-C motif chemokine ligand 7)
- TNF (tumor necrosis factor)
- FAS (Fas cell surface death receptor)
- TLR5 (toll like receptor 5)
- HMOX1 (heme oxygenase 1)
- TLR9 (toll like receptor 9)
- IL13RA1 (interleukin 13 receptor subunit alpha 1)
- TNFRSF1A (TNF receptor superfamily member 1A)
- MUC1 (mucin 1, cell surface associated)
- MBL2 (mannose binding lectin 2)
- NFKBIA (NFKB inhibitor alpha)
- CXCL11 (C-X-C motif chemokine ligand 11)
- VDR (vitamin D receptor)
- CCL2 (C-C motif chemokine ligand 2)
- BCL2L1 (BCL2 like 1)
- CCL5 (C-C motif chemokine ligand 5)
- NFKB1 (nuclear factor kappa B subunit 1)
- CXCR3 (C-X-C motif chemokine receptor 3)
- EDN1 (endothelin 1)
- GAPDH (glyceraldehyde-3-phosphate dehydrogenase)
- ADAM33 (ADAM metallopeptidase domain 33)
- GZMB (granzyme B)
- CXCL9 (C-X-C motif chemokine ligand 9)
- MMP9 (matrix metallopeptidase 9)
- TSLP (thymic stromal lymphopoietin)
- CCR2 (C-C motif chemokine receptor 2)
- CD274 (CD274 molecule)
- IL15 (interleukin 15)
- POSTN (periostin)
- TLR4 (toll like receptor 4)
- HLA-B (major histocompatibility complex, class I, B)

Identifier: DOID:2942
Synonyms: bronchiolitides
Parent terms: is a bronchitis; is a lung disease
Child terms with annotated genes: bronchiolitis obliterans (37); Viral Bronchiolitis (45); Diffuse Panbronchiolitis (6)
